GO term: methyltransferase cap2 activity
Species: Xenopus laevis
Database: Gene Ontology annotations
Description: Catalysis of the reaction: a 5'-end (N(7)-methyl 5'-triphosphoguanosine)-(2'-O-methyl-ribonucleoside)-(ribonucleotide) in mRNA or snRNA + S-adenosyl-L-methionine = a 5'-end (N(7)-methyl 5'-triphosphoguanosine)-(2'-O-methyl-ribonucleoside)-(2'-O-methyl-ribonucleotide) in mRNA or snRNA + S-adenosyl-L-homocysteine + H+. This activity catalyzes the methylation of the ribose on the second transcribed nucleotide of mRNAs and snRNAs.
Identifier: GO:0120550
Synonyms: cap2-MTase activity
Parent terms: is a O-methyltransferase activity; is a RNA methyltransferase activity
Aspect: molecular function
Evidence codes: IEA electronic annotation

Genes annotated directly (1):
- cmtr2.L (cap methyltransferase 2 L homeolog): enables, IEA
